histidine ammonia-lyase activity
Homo sapiens, Gene Ontology annotations

Catalysis of the reaction: L-histidine = trans-urocanate + NH4+.

Identifier: GO:0004397
Parent terms: is a ammonia-lyase activity
Aspect: molecular function
Evidence codes: EXP inferred from experiment; IBA biological aspect of ancestor; IEA electronic annotation

Genes annotated directly (1):
- HAL (histidine ammonia-lyase): enables, EXP PMID:15806399; IEA; IBA
